# CTP catabolic process

Organism: Xenopus tropicalis
Source: Gene Ontology annotations
Aspect: biological process
Evidence codes: ISS sequence or structural similarity

The chemical reactions and pathways resulting in the breakdown of CTP, cytidine 5'-triphosphate.

Genes annotated directly (1):
- entpd7 (ectonucleoside triphosphate diphosphohydrolase 7): acts upstream of or within, ISS

Identifier: GO:0006254
Synonyms: CTP breakdown; CTP catabolism; CTP degradation; CTP hydrolysis
Parent terms: is a nucleoside triphosphate catabolic process; is a pyrimidine ribonucleoside triphosphate catabolic process; is a pyrimidine ribonucleotide catabolic process; is a CTP metabolic process
